Organism: Mus musculus (genes given as human orthologs)
Source: Harmonizome dataset ENCODE Transcription Factor Binding Site Profiles
Set type: transcription factor binding site profile
Association: gene-transcription factor binding site profile associations by binding of transcription factor near transcription start site of gene in cell line
Measurement: transcription factor DNA-binding by ChIP-seq

Genes (1231):
PEX11A, GFOD1, NDUFB10, MDH1, SMCHD1, UBE2O, MFF, HNRNPH3, SENP5, C18ORF21, ZNF319, RASIP1, THAP11, MAPK8IP3, ST3GAL2, RECQL, LGALS9, SLC18A2, MGST2, CAPN2, ANGPTL4, STAT5B, BAMBI, HBG2, H1-8,
SANBR, GPX2, ECSIT, TCTA, ZRANB1, MIR99B, EHMT2, NDST2, ADGRE4P, ARAP3, DCUN1D5, USF3, SH3GLB1, MARF1, DENND10, C3AR1, PARVB, MBNL2, DBN1, SLC46A1, TRIM39, TMEM247, ERICH1, PGLYRP1, ZSWIM6,
PRR3, PRRG1, MMP27, SLC30A6, CCDC87, ELOF1, CELA3B, OSBPL2, ZNF316, IFT57, CLCA1, ANXA2, TRAF3IP2, MIR222, PI16, LTB, MSH5, L1CAM, PLCL2, IL9R, DDX56, STAB1, CAT, ATRX, IGSF8,
IGFBP6, BLTP3A, SPATA45, WBP2, RGS18, RSPH3, WDR24, NUMA1, MIR22HG, PSME4, ZNF707, YPEL5, MAN2B1, FGF2, WIZ, NUP62, SLMAP, TRIM26, MPC1, BTBD2, TBCC, CDKL4, XPO1, UGP2, C6orf141,
PPARGC1B, PPY, SUN2, LEMD2, NEURL1B, TRRAP, MTCH1, C8orf58, CISD3, CDR2L, KNSTRN, VAPA, EZR, LIMA1, PKD1L3, HARS2, MAN2A1, COMTD1, SNRNP35, MPND, ITPR3, MAD2L1BP, XPO7, SAMD8, CNDP2,
NTN3, TMEM95, ARHGAP15, SLC17A4, RRP36, AK8, ADD1, PTK2, ACP5, BNIP3L, MYSM1, CDKL5, BLVRB, MEMO1, CA12, IRGM, FANCE, ALG13, CIB1, PIGV, TRIT1, ABCA2, CREBBP, AGRP, CD59,
SPECC1, SAMD10, MORF4L2, PES1, APLP2, SRGAP2, UBC, TSPAN5, EXOC6B, GPATCH11, SCD5, SPG21, LCLAT1, SCPEP1, ICAM2, TGM1, ARL4D, KIF23, DGKQ, TUFM, SLFN13, ATP11B, PIK3R6, NMT2, ZNF821,
RASSF2, TBL3, HACD2, NDUFA1, METTL17, PCBP4, RFX7, CCDC63, SRF, NAAA, FGF21, BIK, TMEM106A, RNF43, CDC42SE2, NOS3, SEC16A, ERMP1, PROKR1, GRAP2, PTGS1, SLC26A11, GRHL1, MIRLET7E, ANKRD13B,
GPCPD1, ZDHHC23, SLC25A23, TREML1, SEC14L2, LRRC73, ABAT, METRNL, MRNIP, TPM4, TRERF1, PTBP3, AKNA, ZNF205, POLE2, MAML1, TRMT13, CDC50A, NHERF4, GBX1, RAB11FIP1, KCTD5, CLK3, ANKRD61, JPT2,
TMEM243, SNORA20, UBL3, ROM1, CDC37L1, AIF1, CCDC71, ZNF839, PRDM2, NFAM1, NOL4L, CUL7, PLPP1, PRR15L, MORN2, INPP4A, PTP4A2, BMPR1A, GRAMD1C, GNL3L, UNC119, CSF2, TREML2, TNFAIP1, SYT11,
PFN4, NMI, RASAL2, PFKM, SLC37A2, C1R, TBK1, SPNS3, IL6, WIPF1, SEPTIN4, TMEM144, DDX11, ZSCAN26, STAG1, FLT3LG, CFD, PLOD3, YKT6, KLHL38, ID3, SLC4A1, TFR2, PWWP2B, CNIH1,
SMAD4, SFT2D2, ATP2C1, S100A4, ENTREP1, COPRS, MTA3, RFX2, PLEKHG3, DIABLO, CRB3, CORO1B, RAB11A, LEPROTL1, ITM2A, ELOVL5, RAB8B, IER3, CSRP2, DGLUCY, POGLUT3, MAP3K14, GDF9, PUS10, USP31,
SLC31A2, CIMAP1C, XKRX, PSMA4, RIPPLY1, MBTPS2, ZBTB9, SPINK4, PRDX3, SNAI1, KCNT2, ASB7, TICAM2, DCAF5, PHF13, DEPDC1B, KIAA2013, NT5C1A, CCRL2, SPRING1, DHX57, PIP5K1C, PRKCI, RHOBTB2, ERGIC1,
UBR3, MAP3K2, SH2B3, ANKRD36, PACSIN1, RAB25, HMBOX1, NRXN2, ZBTB7B, KDM4B, CLK4, YPEL3, TCF23, CNOT1, FXYD5, ASIC4, NSMAF, MDH2, TIPARP, MMD, CERS5, RUMY1, STN1, ZNF726, S1PR1,
MYO6, LGR5, DHX8, DSTN, ALPL, PDCD2, IBA57, TMEM217, STC2, ZNF385A, PTPRS, TMEM97, VCPKMT, TMT1A, CENPH, NRM, XRN2, PLAAT5, TSEN54, NDFIP1, ACAT2, VAPB, NR5A2, PANK3, C1S,
TRIP13, TCP11L1, LMO4, PDK1, PLS3, P2RX7, SNX21, MOGAT2, SERP2, KLHDC8B, WEE1, IGLL1, HEATR5B, INTS6L, TNF, CLNS1A, ALDH3B1, RNF215, DHRS7, GADD45A, YPEL1, HBQ1, HRH2, RIPOR1, LHFPL5,
MYCBP2, LIMD2, SLC29A1, AKAP8L, MYH10, CCDC38, UPP1, PEX14, THY1, CEACAM18, VILL, GATAD2B, SNHG6, GDPD5, KMO, PPTC7, PPP1R8, SNORA64, PAPOLG, SPACA3, PEX6, CEP43, C11orf91, NFKBIL1, RCHY1,
SNORD52, ARHGAP25, SLC22A3, CD74, CCND3, PLD4, FADS3, PPP1R36, CYB5D1, ZSCAN10, TBL1X, RNF186, UBE2A, A3GALT2, MLLT6, OLFML3, MMP17, B3GNT6, IL1R2, EBNA1BP2, KIF5A, ZNF706, MTMR1, SELENOS, AIRN,
IDNK, UHMK1, TMEM185B, IFNGR2, NOB1, SMARCB1, TICAM1, HACD4, LGMN, GPR174, NFKBIE, MOB3C, APPL2, GABBR1, IL4I1, USP12, PANK2, PKLR, MBOAT2, LYRM1, CMTM6, ADGRG6, RBP2, GLG1, TNFRSF12A,
BRK1, MANBAL, ANO10, SCN2B, ORMDL3, CMTM8, CBFB, ACYP2, GNL1, CLEC10A, OMA1, LLGL1, SMIM15, SEBOX, FARSA, ERF, MIR484, RGCC, GRK5, CPT1C, MTAP, MEX3D, LCT, THAP6, NME4,
PUF60, HNRNPLL, MICOS10, GM2A, CTSE, OGFRL1, RRP9, PRG3, CPNE3, ST8SIA4, CAAP1, RPS6KA4, NFXL1, NEURL3, EPS15L1, VPS37B, LTK, ZNF106, ADAMTS10, IRF2, NDST1, LIX1, PICALM, LRRC1, HPS4,
BCL2L15, BRMS1L, TASL, CD226, PPP4C, PLEKHA6, GPAT3, ERH, TTC7A, ADAM9, ZNRF3, IL6R, SLC38A5, CEP350, GAL3ST2, IL1B, BRD4, NAV1, LRRC41, CYP4F2, MIR30A, MYL12A, NKAIN3, DSC2, DNAJC19,
MAPK9, AQP8, LUC7L, SGIP1, CLEC4D, BICDL2, WDR37, PRRT1, TBC1D15, LAMTOR2, PLA2G1B, CLTB, ALDH2, ARHGEF33, PRKRIP1, ART4, PNPO, CCDC126, ARF1, GLRX, ZSCAN29, SPIRE2, FUT7, ARHGEF11, SLFN14,
TPD52L3, RHOA, PARP6, DISP2, GBA2, GMPPB, NLRP3, OPRD1, EFHB, UGDH, ARHGDIB, CITED2, GLTPD2, ATG10, RBBP7, DEGS1, ACVR2A, ABCG1, RUBCNL, NAGA, CD3G, ADCY6, MARK3, FES, SNAI2,
CARD6, PHLDB1, CD164L2, ODAD3, N4BP1, RMND5A, PRKCSH, KAT7, SIPA1, ABI1, MRFAP1, MEF2A, MAGED2, NXN, GCHFR, CNR2, FNDC3A, ABCC4, DSTYK, LRRC75A, EHF, MRPL38, FLYWCH1, NIBAN1, FAHD1,
PKD1L2, LPCAT2, TSPYL3, DHX16, TUBGCP4, B4GALNT2, RHBDF1, RAB26, MAPK7, HIVEP1, CLDN6, WDPCP, MYO1G, ZCCHC24, LONP1, ABHD16A, SMTNL1, E2F5, EDEM3, C2orf69, LEFTY1, DDB2, PIK3CB, RNFT2, CASTOR1,
CGN, METTL6, SLC22A4, DPY19L4, PSMC3IP, ARID5A, ZNF541, FABP1, OAS3, MCTS1, UTRN, HARS1, MEA1, USP9X, CCS, FBXO31, DCTPP1, RAB1B, ZC3H13, PLEKHO1, TMEM86B, KHDC4, TBC1D2B, RNPEP, FCGR1A,
IL4, RYBP, PGRMC2, PARD6B, BRPF3, RAB31, EHD3, TNS4, PARL, RCBTB1, CLDN2, B3GNT3, VIM, CITED4, JAK2, UBQLN4, NME2, CASKIN2, NUDT22, KYAT3, ATP6V0C, IL7, DVL2, ILRUN, MPZL2,
HEMK1, BCL2L13, ZNF275, KAT2B, CBX2, KDM5D, GALNS, RARS1, BAHCC1, EFCAB9, TMPRSS12, YPEL2, ARHGAP30, CLCA4, PSMB8, AMDHD1, DPF1, FNIP1, LAMA5, CLCF1, MLLT3, TST, LY6G6F, MYO5A, HSD17B8,
RASAL1, MBOAT7, TRPT1, PTPN9, CKAP4, ZNF623, DMWD, GPR82, SHFL, CFAP20, ACAD8, PLIN3, ATP6V1G2, PRDM9, LPIN2, NRGN, CORO1C, CCR10, YAE1, CRISP1, TSPAN10, NF1, DKKL1, SCAP, SLC39A9,
COMMD7, STING1, NTMT1, RPS6KA1, USB1, MEGF9, PGAP6, ZFYVE27, TCP11, TOM1L1, HIC2, MEIS1, SIMC1, CLCN3, PTPRCAP, PFKFB1, ABHD17B, CLEC4A, CCT8, EML3, TSEN34, PDE6A, ERV3-1, ACOT2, FBXO11,
TBC1D24, DDR1, GDPGP1, ABTB2, RHAG, SUCNR1, ENPP4, UBLCP1, PCYT1B, KCTD11, RAP1A, UQCRQ, SNX9, ZNHIT1, APPL1, IDUA, C1orf21, KLRA1P, PPP2R2D, DAXX, RBM41, AIFM1, QSER1, PCNX1, CNTNAP1,
NCKIPSD, PAK1IP1, F2, KLHL15, RHPN2, FYTTD1, HECA, HAGH, SERF2, SLC46A3, CAPZA2, STX1A, IRGQ, RALA, SNX12, CLIC1, EEF1AKMT1, SGSH, VEGFA, ALLC, PLEKHH3, AKIRIN1, FGF18, GPBAR1, URB2,
ENO1, PGRMC1, MMP14, ITPRID2, LRRC2, PDPK1, SUSD6, TXNDC15, PF4, ACHE, RANBP9, IFI30, TMCC2, NIN, DNAJC16, IL6ST, UQCRH, ARHGEF12, FAM228B, ZNF740, STAB2, ARL14EPL, CSF2RBP1, SSH2, PPP1R18,
TMOD1, SZRD1, E4F1, YJU2, PRKCA, BORCS7, TGIF1, PPP1R13B, CTSS, MLIP, ABHD3, TRIM16, SLC38A7, SLC5A10, SUMO2, PICK1, SLC37A3, NAA38, ITFG1, TBC1D5, MAP3K3, CYP21A2, TPGS1, STK38, OR14J1,
SLC25A43, SERTAD2, NKX1-2, PPP2CA, CYB5R3, CHCHD5, PLXDC1, TM2D2, REL, C6orf47, PCP4L1, NCKAP1, IL13, ZFP1, TSPO2, PIM2, CCNDBP1, ACER2, TAPBP, MKKS, OCRL, NGB, PLSCR3, PSMB11, PRPSAP1,
TBC1D8, MAP4K3, CCDC117, ATF5, TMEM88, DYNLT1, CLRN3, ATXN2, ZNF282, SYNJ2BP, CARMIL3, CENPA, PADI2, MILR1, TOMM70, IL33, ATL2, DUSP1, PHYH, APEX2, COX6A1, CTPS2, AGTR1, ANKRD52, ABT1,
PHKB, CXorf65, FBXO43, TRAPPC2L, TMEM50B, CCR2, FZD5, SIX2, LGALS3BP, CD53, PPM1A, CBL, PIGZ, MIR7-1, SLC16A3, SPAG1, ITGB3, DOK2, NUDT19, MAP3K1, PHF8, SKIL, DNAJB2, RABEP1, YTHDF3,
SS18L2, MRGPRX3, COQ5, WASHC1, GNB5, CD44, SAMD14, GPC4, CASK, KIF11, GRN, TMEM65, SPATA3, TFB1M, NOP58, DOHH, MGAT1, NDEL1, PEX13, DGKZ, MSANTD1, MICALL2, CCDC9B, HADH, PHGR1,
B2M, MAGED1, NDRG3, ATP6V0A1, MRGPRE, OR6K2, SPIN4, FRRS1, GFI1B, RPP25, NDC80, SGF29, MAP3K4, STYXL1, CLEC4E, CAND2, SMCO2, METTL3, FN3K, CD3D, SH3RF1, PRPSAP2, SRRD, LY9, TULP4,
PANX3, TMEM132A, ALDH3A2, HAPLN3, NRDC, GCH1, SELL, TRIM5, GOLT1B, TMEM126A, HDAC4, NINL, RABEP2, PYGO2, PRELID2, RPS26, TMOD3, TBXT, USP27X, KAT6B, HDAC6, RAP2C, FAM53B, C14orf93, CELF6,
TET2, ZNF169, NOX1, CXXC1, HAVCR2, SVBP, LST1, TNPO3, FBXO38, C2CD5, RAB43, C1orf52, F2R, HLA-G, INTS9, STAT3, TRIM14, BICRAL, GOLGA7, CAMSAP1, SAPCD1, GLO1, CUEDC1, PACSIN3, COX6C,
FOXN2, ATP6V0E1, ITGA2B, CLEC12A, BCAM, EML4, STOML3, CPA3, CEP70, ADAMTS3, RMDN3, GEMIN6, CD2AP, RHOG, SRBD1, HYCC1, C11orf42, HFE, HDGFL2, TEAD3, HDC, MISO1, EAF1, PKM, UGT1A6,
KEL, MUC5AC, ROGDI, CDC42EP3, MPHOSPH8, HDAC5, LINS1, CFAP57, FKBP1A, ANKRD40, UBE2H, ASAP1, RDH12, DUS3L, PLOD1, PRAM1, CEP55, COLEC11, HLA-E, RPL7L1, TCP11L2, SLC37A1, TRUB1, FAM234A, VCL,
UBASH3B, BNIP2, THYN1, BTNL10P, FAAH, EIF5B, PTEN, GATA1, SCYL2, MYO1F, KLHL22, SYP, ZNF598, YES1, SPMAP2, ATP23, BIRC6, RHOT2, CD320, AKTIP, C12orf71, FPR1, MNS1, RNF24, KDM2B,
PARP3, PCDH19, ZFYVE16, KLHDC3, MSI2, NHERF1, CBS, B4GALT7, DYNLL1, CCNF, PPP1R21, REPS2, SH2D5, PRRC2B, TIGAR, ITGA5, BRD9, FLCN, PPARD, FAM156A, EMC9, CEP164, SLC43A2, ARID1B, MAP4,
PRKCE, VMO1, DUSP5, TTLL13, INMT, SLC17A5, CCR3, SHMT1, THRA, ARMC7, DBX2, CYSLTR1, SPTAN1, RPS6KA3, AP2A1, XDH, KPNA6, KCTD20, OR6P1, PXK, PRDX1, HSP90AB1, ITM2B, GBP6, SMCO3,
ZBTB12, OMD, DEK, CTDSP2, ZBTB5, RASL11B, EEIG1, SAG, CRLF3, RPS6KA2, TMEM185A, CTDSP1, ZDHHC9, TM9SF3, FLOT1, TBC1D22B, PRR13, RASSF1, WDR93, IFT20, ALDH1L2, LDB1, DIP2B, MFSD12, TAF13,
UBE2B, NDUFAF7, LTA, GTPBP8, YIPF4, DCUN1D3, PPP1R3F, RADX, CALM2, PPP2R3A, ZNF665, VOPP1, PIGQ, ECT2, RGP1, MICAL1, TFE3, ARHGAP12, ITGB7, PDGFRB, MYL12B, NKPD1, HMGA1, NKIRAS2, C9orf85,
SLX4IP, ERN1, PPT2, MRPL1, IGF2R, WNK4

Gene list: RCOR1_MEL cell line_mm9_1
